Organism: Homo sapiens
Source: Gene Ontology annotations
Aspect: biological process
Evidence codes: IBA biological aspect of ancestor; IDA direct assay; IEA electronic annotation; ISS sequence or structural similarity

Genes annotated directly (8):
- GPER1 (G protein-coupled estrogen receptor 1): involved in, IDA PMID:21427217
- ZFP36L1 (ZFP36 like 1 zinc finger CCCH-type): involved in, IDA PMID:15467755; IDA PMID:19179481; IEA
- XBP1 (X-box binding protein 1): involved in, ISS
- CYP11B1 (cytochrome P450 family 11 subfamily B member 1): involved in, IBA
- CYP11B2 (cytochrome P450 family 11 subfamily B member 2): involved in, IBA
- SRC (SRC proto-oncogene, non-receptor tyrosine kinase): involved in, ISS (occurs in heart left ventricle; occurs in cardiac muscle cell); IEA
- CYP11A1 (cytochrome P450 family 11 subfamily A member 1): involved in, IBA
- CAV1 (caveolin 1): involved in, ISS (occurs in heart left ventricle; occurs in cardiac muscle cell); IEA

Genes annotated directly: involved in, IEA (8):
- CSK (C-terminal Src kinase)
- EDN1 (endothelin 1)
- FYN (FYN proto-oncogene, Src family tyrosine kinase)
- GRIA1 (glutamate ionotropic receptor AMPA type subunit 1)
- MAP1B (microtubule associated protein 1B)
- MDM2 (MDM2 proto-oncogene)
- NKX6-1 (NK6 homeobox 1)
- POR (cytochrome p450 oxidoreductase)

Further genes annotated to more specific terms (249):
A1BG, ACE, ACTN2, ADCY1, ADCY2, ADCY3, ADCY4, ADCY5, ADCY6, ADCY7, ADCY8, ADCY9, ADIPOQ, AGT, AGTR1, AGTR2, AGTRAP, AHCYL1, AKT1, AKT2, AKT3, ALAS1, AP3S1, APC, APPL1,
ASS1, BAIAP2, BCAR1, BCAR3, BGLAP, C2CD5, CA2, CA3, CACNA2D3, CAMK2A, CAPN10, CAV2, CBS, CCNA2, CDC6, CEACAM1, CFL1, CFLAR, CPEB1, CPEB2, CPS1, CREB1, CRHBP, CRHR1, CRHR2,
CRK, CSF2RA, CSH1, CSH2, CSHL1, CYBA, DDR2, DENND4C, DNAI1, EDNRA, EEF2K, ENPP1, EPRS1, ERRFI1, FAT1, FBN1, FBP1, FER, FOS, FOXC2, FOXE1, FOXO1, FOXO4, G6PC1, GAB1,
GCG, GCGR, GCK, GCLC, GH1, GH2, GHR, GHSR, GLP1R, GLP2R, GNAS, GNRHR, GNRHR2, GOT1, GPLD1, GPR173, GRB10, GRB14, GRB2, GSK3A, GSK3B, GSTP1, HDAC5, HDAC9, HMGCS2,
HRAS, IDE, IGF1, IGF1R, IGF2, IGFBP1, INHBA, INHBB, INPP5K, INS, INSIG1, INSIG2, INSR, INSRR, IRS1, IRS2, IRS4, ITGB3, JAK1, JAK2, JAK3, KAT2B, KLF1, KLF11, KLF15,
KLF2, KLF3, KLF4, KLF5, LHCGR, LPIN1, LPIN2, LPIN3, LYN, MAP3K7, MAPK1, MAPK3, MAPKAP1, MAS1, MGARP, MIR103A1, MIR107, MIR143, MIR145, MTCL2, MTOR, MYO5A, NDEL1, NFE2L2, NFKB1,
NONO, NPPA, NR4A1, NR4A2, NR4A3, OTOP1, PAK1, PARP1, PCK1, PCK2, PCSK9, PDE3B, PDK2, PDK4, PDPK1, PDPK2P, PHIP, PIK3C2A, PIK3CA, PIK3R1, PIK3R2, PIK3R3, PKLR, PKM, PLA2G1B,
PLA2G2A, PLCB1, PNPLA3, POU4F2, PPARG, PRKACA, PRKAR1A, PRKAR1B, PRKAR2A, PRKAR2B, PRKCD, PRKCI, PRKCZ, PRKD1, PRKDC, PTK2, PTPN1, PTPN2, PXN, RAB10, RAB13, RAB31, RAB8A, RAF1, RARRES2,
RB1, RELA, RHOQ, RPS6KB1, SCNN1A, SCNN1B, SCNN1D, SCNN1G, SELENOS, SH2B2, SHC1, SHOC2, SLC22A12, SLC25A33, SLC26A6, SLC27A1, SLC27A4, SLC2A4, SLC30A10, SLC39A14, SLC9A1, SOCS2, SOCS7, SORBS1, SOS1,
SOS2, SP1, SRD5A1, SREBF1, SRSF5, STAT3, STAT5A, STAT5B, STAT6, STXBP4, SYAP1, TAT, TBC1D4, TGFB1, TOP1, TRARG1, TRIB3, TSHR, TYK2, UCP2, USF1, VAMP2, YWHAG, ZDHHC7

GO term: cellular response to peptide hormone stimulus
Any process that results in a change in state or activity of a cell (in terms of movement, secretion, enzyme production, gene expression, etc.) as a result of a peptide hormone stimulus. A peptide hormone is any of a class of peptides that are secreted into the blood stream and have endocrine functions in living animals.
Identifier: GO:0071375
Synonyms: cellular response to polypeptide hormone stimulus
Parent terms: is a cellular response to hormone stimulus; is a response to peptide hormone; is a cellular response to nitrogen compound; is a cellular response to oxygen-containing compound
Child terms with annotated genes: cellular response to insulin stimulus (146); cellular response to luteinizing hormone stimulus (5); cellular response to corticotropin-releasing hormone stimulus (5); cellular response to glucagon stimulus (22); cellular response to growth hormone stimulus (24); cellular response to gonadotropin-releasing hormone (5); cellular response to vasopressin (7); cellular response to angiotensin (31); cellular response to thyrotropin-releasing hormone (1); cellular response to insulin-like growth factor stimulus (11); cellular response to prolactin (1); cellular response to endothelin (10)
